GO term: actin polymerization or depolymerization
Species: Sus scrofa
Database: Gene Ontology annotations
Description: Assembly or disassembly of actin filaments by the addition or removal of actin monomers from a filament.
Identifier: GO:0008154
Parent terms: is a actin filament organization
Child terms with annotated genes: actin filament polymerization (18); actin filament depolymerization (10)
Aspect: biological process
Evidence codes: IBA biological aspect of ancestor; IEA electronic annotation; ISS sequence or structural similarity

Genes annotated directly (3):
- GHSR (growth hormone secretagogue receptor): involved in, IEA; ISS
- VASP (vasodilator stimulated phosphoprotein): involved in, IEA; IBA
- GHRL (ghrelin and obestatin prepropeptide): involved in, IEA; ISS

Genes annotated directly: involved in, IBA (9):
- AVIL (advillin)
- CAPG (capping actin protein, gelsolin like)
- EVL (Enah/Vasp-like)
- FLII (FLII actin remodeling protein)
- GSN (gelsolin)
- SCIN (scinderin)
- SVIL (supervillin)
- VIL1 (villin 1)
- VILL (villin like)

Further genes annotated to more specific terms (24):
A0A287BRC5, A0A8D0NJI6, AIF1, ARPC2, CATIP, CFL1, CFL2, DIAPH1, DIAPH2, DIAPH3, DSTN, FAM3D, FHDC1, LMOD2, MICAL1, MICAL2, MICAL3, MICALL2, MSRB1, MSRB2, TTC17, TWF2, WAS, WASHC3
